Phenotype: Episodic pain
Organism: Homo sapiens
Source: Human Phenotype Ontology gene annotations
Intermittent pain, i.e., pain that occurs occasionally and at irregular intervals.
Identifier: HP:0032148
Parent terms: is a Pain
Child terms with annotated genes: Episodic abdominal pain (37)

Genes with this phenotype in their diseases (3):
- LEMD3 (LEM domain containing 3): Isolated osteopoikilosis (ORPHA:166119, occasional)
- TGFBI (transforming growth factor beta induced): Thiel-Behnke corneal dystrophy (ORPHA:98960, frequent)
- TRPA1 (transient receptor potential cation channel subfamily A member 1): familial episodic pain syndrome with predominantly upper body involvement (OMIM:615040)

Further genes annotated to more specific terms (37):
CDC73 NF1 PNPT1 SDHAF2 MEFV F12 MDH2 LPL HEXB STAR CPT2 TXNRD2 TMEM127 ATRX ESR1 DLST NNT CDKN1B MRAP ERBB3 MAX RET GNE SDHC SLC25A11
MC2R DNMT3A FH VHL ALK KIF1B SDHB SDHD SDHA EPAS1 PIGA FLI1
